Organism: Homo sapiens
Source: DIANA-TarBase v9 (part 1 of 3)

Targets supported by CLASH (4):
CCDC88C, EZH2, KLHDC2, VAT1

Targets supported by CLASH, Chimeric fragments, HITS-CLIP, PAR-CLIP (1):
UBE2L3

Targets supported by CLASH, HITS-CLIP (5):
CAP1 RMND5B DCTN1 PGAM1 UBN1

Targets supported by CLASH, HITS-CLIP, PAR-CLIP (3):
BAZ2A, SEC16A, TAF4

Targets supported by CLASH, HITS-CLIP, PAR-CLIP, qCLASH (2):
TRAM1, EIF4G2

Targets supported by CLASH, HITS-CLIP, qCLASH (1):
- NOB1 (NIN1 (RPN12) binding protein 1 homolog)

Targets supported by CLASH, PAR-CLIP (2):
- TELO2 (telomere maintenance 2)
- GRID2IP (Grid2 interacting protein)

Targets supported by CLASH, qCLASH (2):
MT-ATP6, TLE3

Targets supported by Chimeric fragments (18):
HMGB2, ZNF75A, OAT, XBP1, CDIN1, MYG1, JUN, ZNF585A, DPM2, CMPK1, TMEM100, TEX30, DCDC2, COA6, TYW5, TSHZ3, TSPAN12, PTRH2

Targets supported by Chimeric fragments, HITS-CLIP (57):
MINPP1, MYBL1, DHTKD1, KIF2C, ACVR1B, NDUFAF4, GRAMD2B, ZIC5, MRFAP1, SRPRA, LMNB1, FERMT2, NIPA1, GPN3, GLCE, ERCC6, SMG8, TRIM33, DMKN, SLC10A3, PHAF1, ZNF664, FAF2, FBXO46, PMAIP1,
GTF2H3, KCNK1, SIX4, VMA21, ZNF566, GORASP2, SLC9A6, CD2AP, PRPF38B, COL4A2, COXFA4, PLEKHH1, ANKRD36C, ZNF703, PAPOLG, TIMP3, WIPI2, PTBP1, SRSF11, PMEPA1, SLC40A1, UBE2A, PIK3R1, IPO5, PARPBP,
AMOT, PTP4A1, XRCC2, COQ10B, ATP6AP2, HAUS6, ZFYVE16

Targets supported by Chimeric fragments, HITS-CLIP, Luciferase Reporter Assay, PAR-CLIP (2):
- CDKN1A (cyclin dependent kinase inhibitor 1A)
- E2F1 (E2F transcription factor 1)

Targets supported by Chimeric fragments, HITS-CLIP, PAR-CLIP (172):
ACTR2, ADIPOR1, AGO1, AKAP11, ANKIB1, ANKRD13C, ANKRD42, ANKRD52, ANLN, AP1G1, ARID1A, ARSJ, ASF1A, ATF7IP, ATXN1L, BTF3L4, BUD23, CBX5, CBX6, CCDC71L, CCNB1, CCT2, CENPF, CEP120, CEP55,
CERS2, CNOT6, CNST, CSNK1G1, CSRNP3, DCAF8, DCTN4, DENND5B, DHX36, DNM2, DUSP6, ELK3, ENPP5, EXOSC10, FAM117B, FBXL5, FNIP1, FOXC1, FOXF2, FUBP1, FYCO1, G3BP1, GCNT4, GIGYF1, GINS1,
GLO1, GNA12, GPR137C, GTF2A1, HAUS8, HBP1, HNRNPF, HYCC2, ICMT, IGF1R, INO80D, IRF9, KDM2A, KIAA0513, KIAA1191, KIF5A, KLHL15, KLHL9, KPNA4, KRIT1, KRT10, LDLR, LEF1, LIN52, MAP3K1,
MAPRE2, MAPRE3, MARCHF6, MCM2, MICU3, MRPL51, MTMR4, NARS1, NCOA7, NEDD1, NKIRAS1, NMT1, NR2C2AP, OTUD1, PANK2, PEG10, PFKP, PHC3, PHF12, PHIP, PLAG1, PLEKHA1, PPP1R15B, PRKAA1, PTAR1,
PUM2, PURB, RAB22A, RAB5C, RBBP7, RBM12B, REV3L, RIC1, RNF103, RORA, RRAGD, RUNX3, RYBP, SACS, SEC23A, SETD5, SIN3A, SKIL, SLC30A7, SLC35D1, SLC7A1, SMIM13, SNX16, SOWAHC, SOX4,
SPEN, SPOPL, SRSF6, ST6GALNAC6, STC2, SUDS3, SYBU, TANC1, TBC1D30, TBC1D9, TMED8, TMEM127, TMEM138, TMEM168, TMEM184B, TMEM200C, TMEM9B, TMPO, TOR1A, TP53INP1, TPRG1L, TSPYL1, TSR1, TVP23B, UBE2Q2,
UBE3A, UGCG, UHMK1, ULK1, UNK, USP31, VLDLR, WDR47, WEE1, WIPF2, XIAP, ZBTB18, ZBTB34, ZBTB37, ZBTB8A, ZCCHC4, ZFHX4, ZFYVE21, ZNF148, ZNF2, ZNF337, ZNF426

Targets supported by Chimeric fragments, HITS-CLIP, PAR-CLIP, qCLASH (33):
MINK1, TNKS2, UEVLD, NFATC2IP, CCSAP, MIDN, TGFBR2, EMSY, AGO2, SDE2, CAV1, AGFG1, UBE3C, CSNK1A1, MOB1A, EPHA4, CCND1, TM2D2, FOXK2, SCD, BCL10, PANK3, CLTC, DCBLD2, MAPK1,
SEMA7A, ZFYVE26, GPR137B, TNFRSF10B, CAPZA1, TMEM167A, STT3B, MYLIP

Targets supported by Chimeric fragments, HITS-CLIP, qCLASH (3):
- CNEP1R1 (CTD nuclear envelope phosphatase 1 regulatory subunit 1)
- HIF1AN (hypoxia inducible factor 1 subunit alpha inhibitor)
- TRIB1 (tribbles pseudokinase 1)

Targets supported by Chimeric fragments, PAR-CLIP (22):
ASB1, ATP13A3, CBFB, CENPQ, FBXL3, FGF2, GPAM, KCNB1, KPNA2, NUP107, PDRG1, RPL27A, SCAMP5, SGPL1, SLC12A7, TNRC6A, TROAP, TXN, UBXN2A, VGLL4, ZFTA, ZNF518A

Targets supported by Chimeric fragments, PAR-CLIP, qCLASH (1):
MT-ND1

Targets supported by Chimeric fragments, qCLASH (1):
ETFA

Targets supported by HITS-CLIP (4605):
A2M, AAGAB, AARS1, AASS, AATF, ABAT, ABCA10, ABCA2, ABCA3, ABCB10, ABCB7, ABCB9, ABCC1, ABCC10, ABCC4, ABCC5, ABCD3, ABCF1, ABCG2, ABCG4, ABHD11, ABHD18, ABHD3, ABLIM3, ABRACL,
ABRAXAS2, ACAA2, ACADSB, ACAN, ACAP3, ACAT2, ACE, ACKR3, ACLY, ACO2, ACOT11, ACOT2, ACOX1, ACP1, ACSL3, ACSL5, ACSL6, ACSS1, ACSS2, ACTB, ACTL6B, ACTN1, ACTN2, ACTR3B, ACTR5,
ACTR6, ACVR1, ACVR1C, ACVR2A, ADAM11, ADAM12, ADAM17, ADAM22, ADAM23, ADAM28, ADAM33, ADAMTS1, ADAMTS12, ADAMTS4, ADAMTS6, ADAMTS9, ADAMTSL1, ADAMTSL2, ADAMTSL5, ADARB2, ADCK1, ADCY1, ADCY2, ADCY5, ADCY6,
ADCY9, ADCYAP1, ADCYAP1R1, ADD3, ADGRA3, ADGRB2, ADGRB3, ADGRF1, ADGRF5, ADGRG1, ADGRG6, ADGRL3, ADGRL4, ADGRV1, ADH5, ADISSP, ADPGK, ADRA2A, ADRB2, AEBP1, AFAP1, AFDN, AFF2, AFMID, AFP,
AGAP3, AGAP5, AGGF1, AGK, AGO4, AGPAT5, AGRN, AGTPBP1, AHCTF1, AHCYL1, AHI1, AHNAK2, AHRR, AIFM1, AIMP1, AIMP2, AJAP1, AJUBA, AK3, AK6, AK9, AKAP6, AKAP7, AKAP8, AKAP8L,
AKIRIN1, AKR1A1, AKR1C4, AKT1, AKTIP, ALAS1, ALB, ALCAM, ALDH16A1, ALDH18A1, ALDH1B1, ALDH1L1, ALDH1L2, ALDH5A1, ALDH6A1, ALDOA, ALG10B, ALG9, ALKBH1, ALKBH8, ALMS1, ALOX5AP, ALPK1, ALPK3, ALPL,
ALX4, ALYREF, AMACR, AMD1, AMER1, AMER2, AMFR, AMIGO1, AMOTL2, AMPD2, AMPH, ANAPC4, ANAPC7, ANGEL2, ANGPTL1, ANGPTL4, ANK1, ANK2, ANK3, ANKDD1A, ANKHD1, ANKHD1-EIF4EBP3, ANKLE2, ANKMY2, ANKRD1,
ANKRD12, ANKRD13D, ANKRD26, ANKRD28, ANKRD44, ANKRD49, ANKRD6, ANKRD63, ANKS1A, ANKS1B, ANKZF1, ANO3, ANOS1, ANTXR1, ANXA1, ANXA3, ANXA5, ANXA9, AP1AR, AP1B1, AP1G2, AP1M1, AP2A1, AP2S1, AP3B1,
AP3M1, AP3M2, AP3S2, AP4B1, AP4E1, AP5S1, APBA1, APBA2, APBB1, APBB3, APC, APC2, APCDD1, APEH, APH1B, APLP2, APMAP, APOB, APOLD1, APOOL, APPL2, AQP4, ARAP3, ARB2A, ARF3,
ARF4, ARFGAP2, ARFGEF3, ARFIP1, ARGLU1, ARHGAP10, ARHGAP11A-SCG5, ARHGAP19, ARHGAP19-SLIT1, ARHGAP21, ARHGAP32, ARHGAP39, ARHGAP44, ARHGAP8, ARHGEF10, ARHGEF10L, ARHGEF11, ARHGEF17, ARHGEF25, ARHGEF28, ARHGEF37, ARHGEF39, ARHGEF4, ARHGEF6, ARHGEF9,
ARID3B, ARID5A, ARID5B, ARL13B, ARL14EP, ARL2-SNX15, ARL2BP, ARL4A, ARL6IP1, ARL6IP5, ARL8B, ARMCX1, ARMCX2, ARMCX3, ARNT2, ARPC1A, ARPC1B, ARPC3, ARPIN-AP3S2, ARPP21, ARRDC1, ARRDC4, ARSK, ART3, ARVCF,
ARX, ASAH1, ASAP1, ASB13, ASB18, ASB3, ASB8, ASB9, ASCC2, ASDURF, ASH2L, ASIC1, ASIC2, ASL, ASMTL, ASNSD1, ASPH, ASPHD2, ASPNAT, ASTE1, ASTN1, ASTN2, ASXL1, ASXL3, ATCAY,
ATF2, ATF4, ATF5, ATF6B, ATG12, ATG2B, ATG3, ATG7, ATIC, ATL1, ATL2, ATMIN, ATN1, ATP10A, ATP11A, ATP11C, ATP12A, ATP13A2, ATP13A4, ATP1A2, ATP1A3, ATP1B3, ATP2B2, ATP2B3, ATP2C1,
ATP5F1B, ATP5F1D, ATP5MC3, ATP6AP1, ATP6V0A1, ATP6V0C, ATP6V1B2, ATP6V1E1, ATP6V1H, ATP7A, ATP8A1, ATP8A2, ATP8B1, ATP8B2, ATP9A, ATP9B, ATPSCKMT, ATRN, ATRNL1, ATRX, ATXN2, ATXN2L, ATXN7, AVIL, AVPR1A,
AXIN2, B3GALNT1, B3GALT2, B3GNT2, B3GNT6, B4GALNT1, B4GALT1, B4GALT2, B4GALT4, B4GALT6, B4GAT1, BAALC, BACE1, BACH2, BAG4, BAHD1, BANF1, BAP1, BARD1, BAZ2B, BBS1, BBS2, BBS5, BCAN, BCAP29,
BCAS1, BCAS2, BCAS3, BCAT1, BCL11B, BCL2L1, BCL2L2-PABPN1, BCL7B, BCL9, BCLAF3, BCORL1, BDP1, BEND3, BEND6, BEX5, BGN, BHLHE40, BHLHE41, BHMT2, BIRC3, BIRC5, BIRC6, BKGD, BLACAT1, BLM,
BLMH, BLOC1S5, BLOC1S5-TXNDC5, BLTP1, BLVRA, BLZF1, BMERB1, BMI1, BMP6, BMPR1A, BOK, BORCS5, BORCS7, BPGM, BPHL, BPNT1, BPTF, BRCA2, BRD1, BRD10, BRD2, BRD3, BRD3OS, BRD4, BRD7,
BRINP2, BRINP3, BRIP1, BRIX1, BRK1, BROX, BRPF3, BRSK1, BRSK2, BRWD3, BSDC1, BSN, BTAF1, BTBD8, BUB1, BYSL, BZW2, C11orf68, C11orf87, C11orf96, C14orf132, C1GALT1C1, C1orf115, C1orf198, C1orf21,
C1QB, C1QC, C1S, C2CD3, C2CD4A, C2orf76, C3orf70, C3orf80, C4orf46, C5AR2, C5orf15, C6orf132, C6orf136, C8orf82, C9orf72, CA10, CA11, CA12, CA2, CA8, CAB39, CAB39L, CABIN1, CABLES2, CABYR,
CACHD1, CACNA1A, CACNA1B, CACNA1D, CACNA1E, CACNA2D1, CACNA2D2, CACNA2D3, CACNB1, CACNB2, CACNB4, CACNG5, CACNG8, CACTIN, CACUL1, CACYBP, CADM2, CADPS, CADPS2, CALB2, CALD1, CALM2, CAMK1D, CAMK2A, CAMK2B,
CAMK2D, CAMK2G, CAMK2N1, CAMK2N2, CAMK4, CAMKK1, CAMKV, CAND2, CAP2, CAPN1, CAPN3, CAPN5, CAPN7, CAPN9, CAPRIN1, CAPS2, CAPZB, CARF, CARHSP1, CARMIL1, CARNS1, CARS1, CASC3, CASK, CASP3,
CASP7, CASTOR2, CAT, CATSPERB, CAVIN2, CBFA2T3, CBL, CBLB, CBLL1, CBX2, CBY1, CC2D1B, CC2D2A, CCAR2, CCDC117, CCDC121, CCDC125, CCDC127, CCDC134, CCDC171, CCDC174, CCDC177, CCDC184, CCDC186, CCDC25,
CCDC3, CCDC50, CCDC80, CCDC90B, CCDC92, CCDC92B, CCL1, CCL20, CCN2, CCNB1IP1, CCNB2, CCNC, CCND3, CCNE1, CCNH, CCNJ, CCNYL1, CCS, CCSER1, CCSER2, CCT5, CCT7, CCT8, CD109, CD14,
CD200, CD24, CD2BP2, CD37, CD47, CD53, CD55, CD68, CD82, CD83, CD93, CD99, CD99L2, CDAN1, CDC123, CDC14A, CDC14B, CDC16, CDC42, CDC42BPB, CDC42EP4, CDC6, CDCA4, CDCA7L, CDCP1,
CDH10, CDH11, CDH13, CDH18, CDH4, CDH5, CDH6, CDH8, CDK1, CDK13, CDK16, CDK18, CDK19, CDK4, CDK5R1, CDK5RAP2, CDK8, CDK9, CDKAL1, CDKL2, CDKL3, CDKN1C, CDKN2C, CDO1, CDON,
CDS1, CDSN, CEBPD, CEBPG, CEBPZ, CELF4, CELF5, CEMIP, CENPB, CENPC, CENPI, CENPK, CENPL, CENPO, CENPT, CEP126, CEP128, CEP135, CEP192, CEP20, CEP250, CEP290, CEP295, CEP57L1, CEP63,
CEP78, CEP83, CEP85L, CEP89, CEPT1, CERCAM, CERK, CERS6, CERT1, CES1, CETN2, CETN3, CFAP206, CFAP36, CFAP418, CFAP44, CFAP69, CFAP97, CFLAR, CGRRF1, CH25H, CHAC2, CHAF1A, CHD1L, CHD3,
CHD6, CHEK2, CHFR, CHGA, CHGB, CHI3L1, CHIC2, CHID1, CHKA, CHL1, CHML, CHMP7, CHN1, CHP1, CHPT1, CHRM1, CHRM2, CHRM3, CHRNA2, CHST10, CHST11, CHST14, CHSY1, CHSY3, CHTF8,
CHTOP, CHUK, CIAO1, CIBAR1, CIITA, CILK1, CIPC, CIRSR, CISD1, CIT, CITED1, CITED4, CIZ1, CKAP2, CKAP5, CKM, CKMT1B, CLCF1, CLCN3, CLCN4, CLDN1, CLHC1, CLIC5, CLIP2, CLK1,
CLK2, CLK3, CLMP, CLPB, CLPTM1L, CLPX, CLSPN, CLSTN1, CLSTN2, CLSTN3, CLU, CLVS2, CMBL, CMTM4, CMTM6, CMTM7, CMYA5, CNDP1, CNFN, CNKSR1, CNKSR2, CNKSR3, CNN1, CNNM1, CNNM2,
CNNM3, CNNM4, CNOT2, CNR1, CNTN1, CNTN2, CNTNAP1, CNTNAP2, CNTNAP5, COA7, COG3, COG4, COG6, COIL, COL11A1, COL12A1, COL13A1, COL14A1, COL15A1, COL1A2, COL24A1, COL25A1, COL2A1, COL3A1, COL4A1,
COL5A1, COL5A2, COL6A3, COL8A1, COLGALT2, COMMD10, COMMD2, COMMD3-BMI1, COMMD7, COMT, COPA, COPB1, COPG2, COPS2, COPS6, COPS7A, COPS8, COPZ1, COQ3, COQ5, COQ7, COQ8A, CORO1B, CORO1C, CORO6,
COTL1, COX11, COX20, COX6B1, COX7A2, COX7B, CPA1, CPA2, CPA4, CPAP, CPB1, CPEB1, CPEB4, CPED1, CPLANE1, CPNE1, CPNE2, CPNE4, CPNE6, CPS1, CPSF2, CPSF3, CPSF4, CPT1C, CR1L,
CRACDL, CRAMP1, CRBN, CREBBP, CREG1, CRELD1, CREM, CRIP2, CRISPLD1, CRISPLD2, CRLF3, CRLS1, CRNKL1, CRP, CRYZ, CS, CSF3, CSGALNACT2, CSK, CSMD1, CSMD2, CSMD3, CSNK2B, CSPG5, CSPP1,
CSRNP1, CSRP1, CST3, CSTF1, CSTF2, CSTF2T, CSTF3, CTAGE8, CTBP2, CTC1, CTDSP1, CTH, CTIF, CTNNA2, CTNNAL1, CTNNBIP1, CTNNBL1, CTNND2, CTPS1, CTPS2, CTSF, CTSZ, CTTN, CTTNBP2, CTU2,
CTXN3, CUEDC1, CUL1, CUL2, CUL5, CUX2, CWC25, CXADR, CXCL12, CXCR4, CXXC4, CXXC5, CYB5B, CYBA, CYBB, CYFIP1, CYP20A1, CYP26B1, CYP4V2, CYP4X1, CYP51A1, CYP7B1, CYRIA, CYSLTR1, CYTH2,
CYTH3, DAAM1, DACH1, DAD1, DAGLA, DAP, DAP3, DAPK1, DARS1, DARS2, DAZAP1, DBN1, DBT, DCAF1, DCAF13, DCAF16, DCAF17, DCC, DCHS1, DCK, DCLK1, DCN, DCPH1, DCTN2, DCTN3,
DCUN1D2, DCUN1D5, DDAH1, DDHD2, DDI2, DDIT3, DDN, DDO, DDRGK1, DDX1, DDX20, DDX21, DDX41, DDX42, DDX55, DDX60, DECR1, DECR2, DEF8, DEGS1, DELE1, DENND1A, DENND1B, DENND2A, DENND2B,
DENND2C, DENND4B, DENND6A, DENND6B, DENR, DEPDC1B, DEPDC5, DEPTOR, DERA, DERPC, DET1, DGAT1, DGCR2, DGCR8, DGKB, DGKD, DGKG, DGKI, DGKK, DGLUCY, DHRS13, DHRS7, DHRS7B, DHX15, DHX29,
DHX30, DHX33, DHX37, DHX57, DIABLO, DIP2A, DIP2B, DIPK1A, DIRAS1, DIRAS2, DIS3, DIS3L2, DISC1, DKK1, DLAT, DLC1, DLD, DLG1, DLG2, DLG3, DLGAP1, DLGAP2, DLGAP3, DLGAP5, DLK2,
DLST, DLX5, DMAC2, DMD, DMRTA2, DMTF1, DMWD, DMXL2, DNAAF9, DNAH1, DNAH11, DNAH17, DNAI4, DNAJA2, DNAJB11, DNAJB12, DNAJC1, DNAJC11, DNAJC14, DNAJC15, DNAJC18, DNAJC2, DNAJC4, DNAJC6, DNAJC7,
DNAJC8, DNAL1, DNER, DNHD1, DNM1, DNTTIP2, DOC2B, DOCK11, DOCK2, DOCK4, DOCK8, DOCK9, DOK6, DOLK, DOP1A, DOP1B, DORIP1, DPAGT1, DPH1, DPP10, DPP3, DPP6, DPT, DPYD, DPYSL3,
DPYSL5, DRAM2, DRD1, DSC3, DSG1, DSTN, DTL, DTNB, DTWD1, DTWD2, DTX3L, DUS4L-BCAP29, DUSP1, DUSP14, DUSP19, DUSP26, DUSP28, DUSP7, DUT, DVL2, DYM, DYNC1I1, DYNC1I2, DYNC1LI1, DYNC2H1,
DYNC2I1, DYRK1B, EARS2, EBAG9, EBF3, ECD, ECE1, ECE2, ECHDC2, ECI2, EDEM1, EDEM3, EDIL3, EDN1, EDNRA, EDNRB, EEF1AKMT2, EEF1AKMT4, EEF1AKMT4-ECE2, EEPD1, EFL1, EFNA5, EFNB2, EFR3A, EFR3B,
EHBP1L1, EHD2, EHHADH, EHMT1, EID1, EID2B, EIF1AX, EIF2AK1, EIF2AK4, EIF2B3, EIF2B4, EIF2S3, EIF2S3B, EIF3A, EIF3B, EIF3C, EIF3D, EIF3J, EIF4A1, EIF4B, EIF5A2, EIF5B, EIF6, ELAPOR1, ELAPOR2,
ELAVL3, ELAVL4, ELF1, ELFN1, ELL2, ELMO1, ELOB, ELOVL1, ELOVL7, ELP1, ELP2, EMC1, EMC2, EMC4, EMC8, EMD, EMILIN2, EML1, EML2, EML5, EML6, EMP1, EMP3, ENAH, ENC1,
ENDOD1, ENG, ENO1, ENOPH1, ENOSF1, ENPP1, ENPP2, ENSG00000111780, ENSG00000124593, ENSG00000125695, ENSG00000167774, ENSG00000173867, ENSG00000203546, ENSG00000213204, ENSG00000228144, ENSG00000249141, ENSG00000249319, ENSG00000249967, ENSG00000251569, ENSG00000254536, ENSG00000255330, ENSG00000255508, ENSG00000255639, ENSG00000255663, ENSG00000255835,
ENSG00000256349, ENSG00000256500, ENSG00000256646, ENSG00000256861, ENSG00000257341, ENSG00000257390, ENSG00000257411, ENSG00000258064, ENSG00000258461, ENSG00000258465, ENSG00000258529, ENSG00000258539, ENSG00000258653, ENSG00000258677, ENSG00000258830, ENSG00000258864, ENSG00000259164, ENSG00000259171, ENSG00000259522, ENSG00000259529, ENSG00000260272, ENSG00000260643, ENSG00000260914, ENSG00000261147, ENSG00000261611,
ENSG00000262526, ENSG00000262660, ENSG00000263020, ENSG00000263809, ENSG00000264058, ENSG00000264324, ENSG00000264813, ENSG00000265690, ENSG00000266086, ENSG00000266202, ENSG00000266302, ENSG00000267303, ENSG00000267561, ENSG00000267748, ENSG00000268173, ENSG00000268643, ENSG00000269242, ENSG00000269533, ENSG00000269590, ENSG00000269693, ENSG00000271741, ENSG00000272305, ENSG00000272617, ENSG00000272772, ENSG00000272897,
ENSG00000272916, ENSG00000273154, ENSG00000273217, ENSG00000274944, ENSG00000276087, ENSG00000280893, ENSG00000281348, ENSG00000281883, ENSG00000282034, ENSG00000283761, ENSG00000283765, ENSG00000283952, ENSG00000284057, ENSG00000284431, ENSG00000284461, ENSG00000284512, ENSG00000284946, ENSG00000284952, ENSG00000284969, ENSG00000284989, ENSG00000285238, ENSG00000285253, ENSG00000285304, ENSG00000285330, ENSG00000285382,
ENSG00000285505, ENSG00000285542, ENSG00000285547, ENSG00000285625, ENSG00000285635, ENSG00000285733, ENSG00000285791, ENSG00000285839, ENSG00000285897, ENSG00000285901, ENSG00000285943, ENSG00000286001, ENSG00000286165, ENSG00000286185, ENSG00000286235, ENSG00000287856, ENSG00000288000, ENSG00000288053, ENSG00000288520, ENSG00000288550, ENSG00000288564, ENSG00000288591, ENSG00000288637, ENSG00000288674, ENSG00000288684,
ENSG00000288698, ENSG00000289027, ENSG00000289503, ENSG00000289685, ENSG00000289695, ENSG00000289697, ENSG00000289720, ENSG00000289758, ENSG00000289791, ENSG00000290146, ENSG00000290315, ENSG00000290318, ENSG00000291314, ENTREP2, EOMES, EPB41, EPB41L1, EPB41L2, EPB41L3, EPB41L4A, EPB41L4B, EPB41L5, EPC1, EPC2, EPG5,
EPHA6, EPHB1, EPHB2, EPHB6, EPHX1, EPHX2, EPHX3, EPM2A, EPN1, EPS8, ERBB2, ERBB4, ERCC6L, ERCC6L2, ERCC8, ERFL, ERG, ERG28, ERGIC3, ERI3, ERICH3, ERMARD, ERO1B, ERP29, ERV3-1,
ESCO1, ESCO2, ESRP2, ESRRG, ETNK1, ETNPPL, ETV3, ETV4, EVA1C, EVC, EVI2A, EVI2B, EVI5, EWSR1, EXD2, EXO1, EXOC1, EXOC3, EXOC4, EXOC6, EXOC6B, EXOSC1, EXOSC6, EXOSC9, EXPH5,
EXTL2, EXTL3, EYA1, F11R, F13A1, F5, FA2H, FAAH, FADS3, FAF1, FAH, FAIM2, FAM107A, FAM111B, FAM114A1, FAM120B, FAM120C, FAM124A, FAM135B, FAM13C, FAM149B1, FAM161A, FAM161B, FAM162A, FAM163B,
FAM171A1, FAM171A2, FAM171B, FAM174A, FAM177A1, FAM204A, FAM20A, FAM20B, FAM220A, FAM227B, FAM241B, FAM43A, FAM47E-STBD1, FAM50B, FAM76A, FANCA, FANCI, FAP, FAR1, FARS2, FARSB, FASTKD1, FASTKD2, FASTKD3, FAT3,
FAU, FAXC, FAXDC2, FBH1, FBL, FBLN2, FBP1, FBXL12, FBXL15, FBXL16, FBXL17, FBXL20, FBXL4, FBXO10, FBXO25, FBXO3, FBXO33, FBXO34, FBXO38, FBXO42, FBXO48, FBXO8, FBXO9, FBXW11, FCHSD2,
FCRL1, FCRLB, FDFT1, FECH, FEN1, FER, FERRY3, FES, FEZ1, FGD1, FGF13, FGF14, FGFBP3, FGFR1, FGFR1OP2, FGFR3, FGG, FGR, FH, FHDC1, FHIP1A, FHL1, FHL2, FHL5, FIBP,
FIG4, FIS1, FITM1, FJX1, FKBP14, FKBP1A, FKBP2, FKBP3, FKBP4, FKBP5, FLAD1, FLI1, FLII, FLRT2, FLT1, FLT4, FLVCR1, FMN1, FMN2, FMO2, FMO4, FNBP4, FNDC3A, FNDC5, FOCAD,
FOLH1, FOLR1, FOS, FOXD1, FOXF1, FOXG1, FOXM1, FOXN2, FOXN3, FOXO3, FOXQ1, FOXRED1, FOXRED2, FPR1, FRA10AC1, FRAS1, FRAT2, FREM2, FRMD3, FRMD5, FRMPD1, FRRS1L, FRY, FRZB, FSCN1,
FSD1, FSTL5, FTO, FTSJ3, FUBP3, FUNDC2, FUS, FUT8, FUT9, FXYD6, FYTTD1, FZD10, FZD4, FZD5, FZD7, FZD8, G6PC3, GAB2, GABARAP, GABARAPL2, GABBR2, GABPB2, GABRA1, GABRA3, GABRA4,
GABRA5, GABRB1, GABRB2, GABRE, GABRG1, GABRG2, GABRG3, GAD1, GAD2, GALC, GALK2, GALNT10, GALNT16, GALNT2, GALNT4, GALNT6, GALNT7, GALNT9, GALR1, GAMT, GAP43, GAR1, GAREM2, GART, GAS1,
GAS2L3, GAS7, GASK1B, GATA3, GATA6, GATAD1, GATB, GATC, GBA2, GBE1, GBP2, GBP4, GCC2, GCLM, GCSH, GDA, GDF10, GDF5, GDPD1, GEM, GEMIN5, GEMIN7, GEMIN8, GET3, GFAP,
GFM2, GFOD1, GFPT1, GFPT2, GFRA1, GFUS, GGA2, GGCT, GGCX, GGT1, GHITM, GID8, GIGYF2, GIMAP4, GIT1, GJA1, GJB6, GJD4, GLB1, GLB1L, GLCCI1, GLDN, GLG1, GLI2, GLI3,
GLIPR1, GLIS2, GLMN, GLOD4, GLRX2, GLT1D1, GLT8D1, GLUD1, GLUD2, GLUL, GLYR1, GMCL1, GMPPA, GMPR, GNA14, GNAL, GNAO1, GNAQ, GNAS, GNB1, GNB2, GNE, GNG2, GNG3, GNL2,
GNPAT, GNPNAT1, GNPTAB, GOLGA2, GOLGA5, GOLIM4, GOLM2, GON7, GORAB, GOT2, GPAT4, GPBP1L1, GPC2, GPC4, GPC5, GPC6, GPD1L, GPHRA, GPHRB, GPM6A, GPM6B, GPN1, GPNMB, GPR12, GPR139,
GPR146, GPR155, GPR161, GPR22, GPR27, GPR3, GPR37L1, GPR39, GPR75, GPR83, GPR85, GPRASP1, GPRASP2, GPRC5C, GPRIN2, GPS1, GPSM1, GPSM2, GPT2, GPX3, GREB1, GREM1, GRHL1, GRIA1, GRIA2,
GRIA3, GRIA4, GRID1, GRIN1, GRIN2A, GRIN2B, GRINA, GRK3, GRK5, GRM1, GRM2, GRM3, GRM7, GRPEL1, GSK3A, GSKIP, GSPT2, GSTCD, GSTO2, GTF2A2, GTF2E1, GTF2F1, GTF2H5, GTF2I, GTF2IRD1,
GTF3A, GTF3C1, GTF3C2, GTF3C6, GUCD1, GUCY1A2, GUF1, GULP1, GXYLT1, GYPC, GZF1, H1-2, H2AC16, H2AC6, H2AJ, H2BC14, H2BC17, H2BC5, H3C2, H3C7, H3C8, H4C15, H4C16, H4C2, H4C3,
H4C9, HACD2, HACD3, HACL1, HACL2, HADH, HADHA, HADHB, HAGH, HAMP, HAPLN3, HAPLN4, HAS2, HAT1, HBEGF, HCFC1, HCFC2, HCLS1, HDAC10, HDAC4, HDAC5, HDAC9, HDGFL3, HDHD2, HEATR1,
HEATR3, HEATR5A, HEATR5B, HEATR6, HEBP1, HEBP2, HECW1, HECW2, HEG1, HELLS, HELQ, HEPH, HERC3, HERPUD2, HES1, HES5, HEXB, HEXIM1, HEY1, HEY2, HGSNAT, HHAT, HHATL, HHIP, HIBADH,
HIC2, HID1, HINFP, HIRIP3, HIVEP3, HK2, HLA-A, HLA-B, HLF, HMCN1, HMG20A, HMG20B, HMGA1, HMGB3, HMGCS1, HMGXB4, HNRNPA1, HNRNPD, HNRNPDL, HNRNPH2, HNRNPH3, HNRNPLL, HNRNPM, HNRNPR, HOMER1,
HOMEZ, HOOK1, HOPX, HOXB13, HPCAL4, HPF1, HPS3, HPSE, HRK, HROB, HS3ST1, HS3ST2, HS3ST4, HS6ST2, HS6ST3, HSD17B12, HSF2, HSF2BP, HSPA12A, HSPA1A, HSPA1B, HSPA4, HSPB3, HSPB6, HSPBAP1,
HSPD1, HSPE1, HSPG2, HTATIP2, HTATSF1, HTD2, HTR2A, HTR2C, HTRA1, HTT, HUS1, IAH1, IARS2, IBTK, ICA1L, ICAM1, ICAM2, ICE2, ID1, ID2, IDE, IDH2, IDH3B, IDH3G, IDS,
IER3IP1, IER5, IFI30, IFI6, IFIT5, IFNAR1, IFT172, IFT20, IFT25, IFT38, IFT54, IFT80, IGBP1, IGDCC4, IGF1, IGF2BP2, IGF2BP3, IGFBP5, IGFBP7, IGFBPL1, IGLON5, IGSF11, IGSF3, IGSF9, IGSF9B,
IK, IKBKE, IKZF2, IL17D, IL17RA, IL1R1, IL1RAP, IL1RAPL1, IL27RA, IL33R, IL6ST, ILDR2, ILF2, IMPACT, IMPDH1, IMPG2, INA, INAVA, INCENP, INF2, ING1, ING2, ING4, INHBB, INO80,
INO80B-WBP1, INPP4A, INPP4B, INPP5A, INPPL1, INSIG1, INSIG2, INSM1, INSR, INTS13, INTS15, INTS4, INTS6L, INTS8, INTS9, INTU, INVS, IPCEF1, IPO11, IPO13, IQCJ-SCHIP1, IQGAP3, IRAK1, IRF2BPL, IRGQ,
IRS2, IRX5, ISCU, ISM1, ISOC1, ISY1, ITCH, ITFG1, ITFG2, ITGA1, ITGA7, ITGA8, ITGB1BP1, ITGB2, ITGB4, ITGB5, ITIH3, ITM2A, ITM2B, ITPK1, ITPKB, ITPR1, ITPR2, ITPR3, ITPRIPL1,
ITPRIPL2, ITSN1, JAG1, JAG2, JAK2, JAKMIP1, JAKMIP2, JAKMIP3, JAM3, JMJD4, JMJD7, JPH2, JPH4, JTB, KALRN, KANSL2, KAT14, KAT6B, KAZN, KBTBD11-OT1, KBTBD2, KBTBD3, KBTBD4, KBTBD7, KCNA1,
KCNA3, KCNA6, KCNAB2, KCNB2, KCNC1, KCNC2, KCNC3, KCND3, KCNH1, KCNH5, KCNH7, KCNIP4, KCNJ12, KCNJ14, KCNJ2, KCNJ3, KCNJ5, KCNJ8, KCNK10, KCNK12, KCNK6, KCNN4, KCNQ2, KCNQ3, KCNQ5,
KCNRG, KCNS2, KCTD12, KCTD13, KCTD15, KCTD16, KCTD3, KCTD5, KCTD6, KCTD8, KCTD9, KDELR1, KDM1B, KDM2B, KDM3A, KDM3B, KDM5D, KDSR, KHDC4, KIAA0232, KIAA0319, KIAA0319L, KIAA0408, KIAA0586, KIAA0753,
KIAA0930, KIAA1217, KIAA1549, KIAA1549L, KIAA1586, KIAA1671, KIAA1755, KICS2, KIDINS220, KIF11, KIF13B, KIF14, KIF18A, KIF18B, KIF1A, KIF20B, KIF21B, KIF22, KIF26B, KIF2A, KIF3C, KIF6, KIT, KIZ, KLC2,
KLF12, KLF15, KLF2, KLF5, KLF7, KLHDC1, KLHDC8B, KLHDC9, KLHL1, KLHL14, KLHL18, KLHL22, KLHL25, KLHL27, KLHL29, KLHL3, KLHL32, KLHL35, KLHL4, KLHL41, KLHL42, KLHL5, KNL1, KNTC1, KPNA1,
KPNA3, KPNA5, KRABD2, KRR1, KRT19, KTN1, KYAT1, L1CAM, LACC1, LACTB, LAGE3, LAMA4, LAMB1, LAMB2, LAMB3, LAMC2, LANCL1, LANCL2, LAP3, LARP1B, LARP4, LARP7, LARS2, LAS1L, LATS1,
LCA5, LCMT1, LCMT2, LCORL, LDB3, LDHA, LDLRAD3, LDLRAD4, LEAP2, LEMD3, LENG9, LEPR, LEPROTL1, LETM1, LETMD1, LFNG, LGI1, LGI2, LGR5, LHFPL3, LHPP, LHX2, LHX4, LHX6, LHX9,
LIG4, LILRB5, LIMCH1, LIMS1, LIN54, LIN7A, LINGO2, LINGO3, LIPA, LIPE, LIX1L, LLGL2, LMCD1, LMF1, LMF2, LMO2, LMO3, LMO4, LMO7, LMX1B, LNPK, LNX1, LOC112694756, LOC114841035, LOC122539214,
LOC127903862, LOC128031832, LOC128092252, LOC128706665, LONRF2, LOX, LOXL2, LOXL4, LPAR1, LPAR2, LPAR4, LPCAT2, LPCAT3, LPP, LPXN, LRCH3, LRCH4, LRIF1, LRIG2, LRIG3, LRP10, LRP1B, LRP2, LRP4, LRPPRC,
LRRC10B, LRRC14B, LRRC20, LRRC28, LRRC36, LRRC4, LRRC42, LRRC45, LRRC47, LRRC49, LRRC4B, LRRC7, LRRC70, LRRC8A, LRRC8B, LRRC8E, LRRK2, LRRN2, LRRN3, LRRTM2, LRRTM3, LSG1, LSM3, LSM5, LSM7,
LSM8, LTAP1, LTBP1, LTBP3, LTBR, LTN1, LUC7L3, LUZP1, LXN, LY6H, LY6K, LY75, LY75-CD302, LYPLA1, LYRM2, LYRM7, LYRM9, LYSMD1, LZTFL1, MAB21L1, MACIR, MACO1, MACROD1, MACROH2A1, MAD2L1,
MAFB, MAFF, MAFG, MAGEA1, MAGED2, MAGEE1, MAGEF1, MAGEH1, MAGI1, MAGI2, MAGI3, MAGOH, MAGT1, MAIP1, MAL2, MALSU1, MAML3, MAN1A1, MAN1B1, MAN2A1, MAN2B1, MANF, MAP10, MAP1A, MAP2,
MAP2K3, MAP2K4, MAP2K6, MAP2K7, MAP3K13, MAP3K21, MAP3K6, MAP3K7CL, MAP3K9, MAP6D1, MAP7D3, MAP9, MAPK10, MAPK13, MAPK14, MAPK4, MAPK8IP2, MAPK8IP3, MAPK9, MAPKAPK3, MAPKBP1, MAPT, MARCHF1, MARCHF5, MARK3,
MARS2, MAST3, MAST4, MASTL, MATCAP1, MATCAP2, MATR3, MBIP, MBLAC2, MBNL3, MBOAT2, MBTD1, MCAT, MCF2L2, MCFD2, MCHR2, MCM10, MCM3AP, MCM6, MCMBP, MCOLN2, MCOLN3, MCPH1, MCTP1, MCTS1,
MCU, MCUB, MCUR1, MDC1, MDFIC, MDN1, ME2, ME3, MEA1, MECOM, MED12, MED15, MED16, MED20, MED24, MED26, MED28, MED29, MED8, MEF2A, MEF2C, MEGF10, MEIS2, MELK, MEMO1,
MERTK, METRN, METTL16, METTL17, METTL18, METTL26, METTL8, MEX3A, MEX3B, MFAP1, MFAP4, MFF, MFGE8, MFSD11, MFSD6, MGAT3, MGAT4A, MGP, MIA3, MICAL1, MICU1, MICU2, MIEF1, MIER1, MIGA1,
MINAR1, MINDY3, MIPEP, MIS12, MISO1, MITF, MLC1, MLH3, MLLT10, MLLT11, MMADHC, MMD, MME, MMP14, MMP2, MMP24, MMP3, MMUT, MND1, MNT, MOAP1, MOB4, MOBP, MOCOS, MOCS3,
MOGS, MON1A, MON2, MORF4L2, MORN4, MOV10, MPC2, MPDZ, MPHOSPH8, MPHOSPH9, MPLKIP, MPPED1, MPV17L, MPZL1, MPZL3, MRAS, MRE11, MRFAP1L1, MRGBP, MRGPRF, MRM3, MRPL1, MRPL15, MRPL16, MRPL2,
MRPL20, MRPL21, MRPL3, MRPL30, MRPL4, MRPL42, MRPL44, MRPL45, MRPL47, MRPL57, MRPS12, MRPS16, MRPS22, MRPS23, MRPS27, MRPS30, MRPS35, MRS2, MRTFA, MS4A7, MSANTD3-TMEFF1, MSH2, MSH3, MSH6, MSI1,
MTA2, MTCH1, MTCH2, MTERF2, MTFR1L, MTHFD1, MTHFD1L, MTHFSD, MTIF2, MTIF3, MTM1, MTMR10, MTMR6, MTMR7, MTMR9, MTOR, MTR, MTREX, MTRFR, MTRR, MTSS1, MTURN, MTUS1, MTX3, MUC16

microRNA: hsa-miR-93-5p
